Streptomyces sp. C5: curated Gene Ontology annotations
Source: UniProt-GOA
Evidence codes: IDA direct assay; IMP mutant phenotype; ISS sequence or structural similarity

antibiotic biosynthetic process (biological process, GO:0017000)
- dauD (Aklanonic acid methyl ester cyclase DauD): involved in, IDA PMID:7836284
- dauP (Rhodomycin D methylesterase DauP): involved in, IMP PMID:9098063
- dauE (Aklaviketone reductase DauE): involved in, IDA PMID:8655529
- dauC (Aklanonic acid methyltransferase DauC): involved in, IDA PMID:7836284

daunorubicin biosynthetic process (biological process, GO:1901771)
- dauD: involved in, IDA PMID:7836284
- dauK (Carminomycin 4-O-methyltransferase DauK): involved in, IMP PMID:7836284
- dauA (Anthracycline acyl carrier protein DauA): involved in, IMP PMID:9098068
- doxA (Cytochrome P-450 monooxygenase DoxA): involved in, IDA PMID:9864343
- dauP: involved in, IMP PMID:9098063
- dauE: involved in, IDA PMID:8655529
- dauC: involved in, IDA PMID:7836284
- dauV (Anthracycline biosynthesis protein DauV): involved in, ISS

doxorubicin metabolic process (biological process, GO:0044598)
- dauD: involved in, IDA PMID:7836284
- dauP: involved in, IMP PMID:9098063
- dauE: involved in, IDA PMID:8655529
- dauC: involved in, IDA PMID:7836284

intramolecular lyase activity (molecular function, GO:0016872)
- dauD: enables, IDA PMID:7836284
- dauP: enables, IDA PMID:9098063

methyltransferase activity (molecular function, GO:0008168)
- dauK: enables, IDA PMID:9098063
- dauC: enables, IDA PMID:7836284

oxidoreductase activity, acting on paired donors, with incorporation or reduction of molecular oxygen, NAD(P)H as one donor, and incorporation of one atom of oxygen (molecular function, GO:0016709)
- doxA: enables, IDA PMID:9864343

oxidoreductase activity, acting on the CH-OH group of donors, NAD or NADP as acceptor (molecular function, GO:0016616)
- Q53877 (Putative daunorubicin C-13 ketoreductase DnrU): enables, ISS
- dauE: enables, IDA PMID:8655529
